Organism: Escherichia coli K-12
Source: Gene Ontology annotations
Aspect: molecular function
Evidence codes: IEA electronic annotation

Genes annotated directly (1):
- xylG (xylose ABC transporter ATP binding subunit): enables, IEA

GO term: ABC-type D-xylose transporter activity
Enables the transfer of a solute or solutes from one side of a membrane to the other according to the reaction: ATP + H2O + D-xylose(out) = ADP + phosphate + D-xylose(in).
Identifier: GO:0015614
Parent terms: is a D-xylose transmembrane transporter activity; is a ABC-type monosaccharide transporter activity
